Highly expressed in Macrophage
Mus musculus, miEAA, Cellular miRNAome Highly expressed mature

microRNAs (10):
- mmu-let-7c-5p
- mmu-let-7f-5p
- mmu-miR-146b-5p
- mmu-miR-181a-5p
- mmu-miR-191-5p
- mmu-miR-21a-5p
- mmu-miR-22-3p
- mmu-miR-26a-5p
- mmu-miR-378a-3p
- mmu-miR-92a-3p
